# Astrocyte, Neocortex

Organism: Homo sapiens
Source: CellMarker 2.0
Tissue: Neocortex
Condition: normal

Marker genes (1):
- AQP4 (aquaporin 4): experiment (PMID 34616070)

Cell Ontology: CL:0000127
Papers: An atlas of cortical arealization identifies dynamic molecular signatures. Nature 2021 (PMID 34616070)
